hypomyelinating leukodystrophy 11
Homo sapiens, Rat Genome Database disease ontology annotations

A hypomyelinating leukodystrophy characterized by autosomal recessive inheritance of delayed psychomotor development and other neurologic features associated with hypomyelination that has material basis in homozygous or compound heterozygous mutation in the POLR1C gene on chromosome 6p21.

Identifier: DOID:0060792
Synonyms: 4H leukodystrophy 3; HLD11
Parent terms: is a autosomal recessive disease; is a hypomyelinating leukodystrophy
Evidence codes: IAGP association of genotype and phenotype

Genes annotated directly (1):
- POLR1C (RNA polymerase I and III subunit C): IAGP from ClinVar; IAGP from OMIM; IAGP from ClinVar PMID:21131976; 3 more
